Relations of Homo sapiens RHBDL3 in MSigDB transcription factor motif sets, through Pathway Commons

RHBDL3 has its expression controlled by DDIT3; EGR2; FOXO4; GATA1; GTF2A1; GTF2A2; HOXA4; MAZ; MECOM; MEF2A; NF1; PAX4; SP1; STAT4; STAT6; VSX1; ZEB1; ZIC3.